chr3 4042464 4042560
Rattus norvegicus, miEAA, miRBase Cluster precursor

microRNAs (2):
- rno-mir-126a
- rno-mir-126b
